Organism: Xenopus tropicalis
Source: Alliance of Genome Resources disease annotations
Evidence codes: IEA electronic annotation

Associated genes (1):
- vcl (vinculin): implicated via orthology, IEA based on VCL (Hsa)

Disease: hypertrophic cardiomyopathy 15
A familial hypertrophic cardiomyopathy that has material basis in heterozygous mutation in the vinculin gene (VCL) on chromosome 10q22.
Identifier: DOID:0110321
Synonyms: cardiomyopathy familial hypertrophic 15; CMH15
Parent terms: is a familial hypertrophic cardiomyopathy
